Haliotis corrugata: curated Gene Ontology annotations
Source: UniProt-GOA
Evidence codes: ISS sequence or structural similarity

single fertilization (biological process, GO:0007338)
- P19448 (Egg-lysin): involved in, ISS

acrosomal lumen (cellular component, GO:0043160)
- P19448: located in, ISS
